Organism: Homo sapiens
Source: Enrichr
Each entry lists genes read from a pathway figure of a published paper.

FABP4, PTH, SMAD4, CFP, FGF23 (PMC3861040 F5)
JUN, BAD, ILK, PTEN, CRK, BRAF, SHE, VASP (PMC3598852 F3)
EGF, GHRH, TGFA, BRAF, MTOR, EGFR (PMC3684083 F1)
JUND, JUN, RAC1, JUNB, SCG2 (PMC4645345 F9)
ATF2, GPR55, FAS, TRPV1, TRPV2 (PMC6304621 F3)
MYD88, TRAF6, IRAK1, IRAK4, TLR4 (PMC3601164 F2)
MYD88, TBK1, IRF3, TRAF3, TLR4 (PMC3601164 F3)
VNN1, ABCA1, PPARA, ABCG1, NPC1, ICAM1 (PMC4959856 F6)
SREBF1, RXRA, NOTCH1, FABP4, FAS, FGF21, AHR (PMC3601410 F2)
SON, RHEB, PTEN, TSC2, RICTOR, PDK1, DEPTOR, MTOR (PMC3601842 F1)
TGFB1, SMAD3, SKI, SMAD2, SMAD5, SMAD4, SMAD1 (PMC3602389 F2)
SMAD5, SMAD4, ID1, SMAD1, SMAD7, SMAD6 (PMC3602516 F1)
RNF125, CYLD, TBK1, USP4, TRIM25, TRAF3 (PMC4292165 F3)
MAGT1, MGA, MRS2, SLC41A1, SLC41A2, PLCG1, TRPM7 (PMC3603280 F1)
GSK3B, IRS1, RHEB, PTEN, TSC2, TSC1, MTOR (PMC3604032 F1)
GSK3B, PDPK1, CTNNB1, AKT1, FN1 (PMC3604104 F5)
GSK3B, APC, LRP6, AXIN1, LRP5 (PMC3605164 F2)
ADORA2B, ADORA2A, ADORA3, AHR, ADORA1 (PMC3606047 F1)
ABCB4, SLC44A1, CHDH, MTHFR, PEMT, PNPLA3 (PMC3606533 F1)
PCNA, STAT3, E2F1, PTEN, MTOR, EGFR, JAK2 (PMC3606625 F1)
RHEB, TSC2, BRAF, RICTOR, MTOR (PMC3606632 F6)
IRF6, PIK3R2, PDK1, MTOR, PDK2 (PMC6594015 F6)
TBP, MMP7, GSK3B, APC, DVL1, LRP6, AXIN2, LRP5 (PMC3607163 F1)
ACLY, IDH1, G6PD, G6PDX, FAS, ME1, CAMKK2 (PMC3607621 F1)
EDA, FAS, ADO, GIP, TKT, PML, SDHA (PMC6091082 F3)
RYK, RHEB, PTEN, TSC2, TSC1, MTOR (PMC3607786 F1)
UGCG, B3GNT5, A4GALT, A3GALT2, B4GALT6 (PMC6361815 F1)
STAT1, STAT3, LMO4, BCL2, BRCA1, TYK2, JAK1, NOX3 (PMC4264883 F4)
STAT3, TYK2, IFNAR1, JAK1, IFNAR2 (PMC5175149 F7)
RHEB, NF1, PTEN, PAM, TSC2, TSC1, MTOR, FBXO45 (PMC3610211 F1)
PLN, BCR, CAV3, CAV2, CAV1, CD38, MCU (PMC3610926 F2)
PCNA, CDT1, HLTF, RAD18, ATM, ATR (PMC3612035 F7)
WNK1, WNK2, DCT, CYP11B2, CUL3, CYP11B1, KLHL3, NR3C2 (PMC3612776 F1)
HSD3B7, CYP27A1, AKR1D1, GCA, AKR1C4, AKR1C6, CYP7B1, CYP8B1 (PMC4654653 F2)
GSK3B, SOX2, SMAD4, NOG, LIF, NANOG, NODAL (PMC3612991 F2)
CALCOCO2, PEX3, SQSTM1, LGALS8, OPTN (PMC4036234 F2)
STAT1, FADD, MLKL, RIPK1, JAK1, SOD2, JAK2 (PMC3624769 F1)
EGF, DSG1A, DSG1, GRB2, SHOC2, ERBIN, DSC1, DSG1B (PMC3613937 F1)
TG, FASN, CDH1, FAS, HGF, MTOR, CDC42, MDM2 (PMC4885545 F5)
APC, TRA, MYB, BAD, ERG, MTOR, NPEPPS (PMC3488210 F3)

Collection: PFOCR Pathways 2023
